GO term: B cell differentiation
Species: Rattus norvegicus
Database: Gene Ontology annotations
Description: The process in which a precursor cell type acquires the specialized features of a B cell. A B cell is a lymphocyte of B lineage with the phenotype CD19-positive and capable of B cell mediated immunity.
Identifier: GO:0030183
Synonyms: B lymphocyte differentiation; B-cell differentiation; B-lymphocyte differentiation
Parent terms: is a lymphocyte differentiation; is a B cell activation
Child terms with annotated genes: B cell lineage commitment (6); immature B cell differentiation (27); mature B cell differentiation (41); B cell selection (4)
Aspect: biological process
Evidence codes: IBA biological aspect of ancestor; IEA electronic annotation; ISO sequence orthology; ISS sequence or structural similarity; TAS traceable author statement

Genes annotated directly (10):
- Flt3 (Fms related receptor tyrosine kinase 3): involved in, IBA; ISO
- Cd79b (CD79b molecule): involved in, IBA
- Ptprc (protein tyrosine phosphatase, receptor type, C): acts upstream of or within, ISO | involved in, ISO
- Cd79a (CD79a molecule): involved in, IBA; IEA; ISO
- Ikzf1 (IKAROS family zinc finger 1): acts upstream of or within, ISO | involved in, IEA
- Rag1 (recombination activating 1): acts upstream of or within, ISO | involved in, IEA; ISO
- Tnfsf13b (TNF superfamily member 13b): acts upstream of or within, ISO | involved in, IEA; ISO
- Rag2 (recombination activating 2): acts upstream of or within, ISO | involved in, ISO
- Hdac7 (histone deacetylase 7): involved in, TAS PMID:12711221
- Hhex (hematopoietically expressed homeobox): acts upstream of or within, ISO | involved in, ISO

Genes annotated directly: acts upstream of or within, ISO (28):
- Bcl11a (BCL11 transcription factor A)
- Bcl2 (BCL2, apoptosis regulator)
- Bcl6 (BCL6, transcription repressor)
- Card11 (caspase recruitment domain family, member 11)
- Cd40lg (CD40 ligand)
- Clcf1 (cardiotrophin-like cytokine factor 1)
- Dclre1c (DNA cross-link repair 1C)
- Ep300 (EP300 lysine acetyltransferase)
- Fosl2 (FOS like 2, AP-1 transcription factor subunit)
- Fzd9 (frizzled class receptor 9)
- Gimap1 (GTPase, IMAP family member 1)
- Gon4l (gon-4 like)
- Hmga1 (high mobility group AT-hook 1)
- Il9 (interleukin 9)
- Il9r (interleukin 9 receptor)
- Msh2 (mutS homolog 2)
- Muc19 (mucin 19, oligomeric)
- Myb (MYB proto-oncogene, transcription factor)
- Nkx2-3 (NK2 homeobox 3)
- Ntrk1 (neurotrophic receptor tyrosine kinase 1)
- Onecut1 (one cut homeobox 1)
- Pik3r1 (phosphoinositide-3-kinase regulatory subunit 1)
- Polm (DNA polymerase mu)
- Pou1f1 (POU class 1 homeobox 1)
- Rbpj (recombination signal binding protein for immunoglobulin kappa J region)
- Sp3 (Sp3 transcription factor)
- Tshr (thyroid stimulating hormone receptor)
- Zbtb1 (zinc finger and BTB domain containing 1)

Genes annotated directly: involved in, ISO (12):
Adam17 Cdh17 Cr2 Dcaf1 Gps2 Nfam1 Plcg2 Ptprj Rabl3 Tpd52 Yy1 Zbtb35

Genes annotated directly: involved in, IEA; ISO (10):
Adgrg3, Ms4a1, Flt3lg, Ezh2, Smc2, Fnip1, Smc4, Top2b, Ncaph, Ikzf3

Genes annotated directly: involved in, ISS; ISO (10):
Aqp8, Cebpg, Dnajb9, Jak3, Lyl1, Nhej1, Ptpn2, Slc25a5, Slc39a7, Zbtb7a

Further genes annotated to more specific terms (64):
Spib Atm Bak1 Ptk2b Jmjd1c Bcl3 Mir106a Phf14 Atp11c Adam10 Ada Mir19b1 Mir17 Tp53 Dock11 Stat3 Dll1 Kit Cfb Il21 Plcl2 Mir92a1 Btk Prkdc Lgals1
Itfg2 Lgals8 C2 Cmtm7 Malt1 Tcf3 Mir92a2 C10h17orf99 Mir20a St3gal1 Bax Mir19b2 Irf8 Itm2a Lfng Gpr183 Mfng Dock10 Nfkbiz Lrrc8a Notch2 Enpp1 Slamf8 Pou2af1 Taok3
Syvn1 Il6 Nfatc1 Cd24 Irf2bp2 Abl1 Traf3ip2 Cd19 Foxp1 Dpp4 Spi1 Mir19a Mir18a Pou2f2
